5-Fluorouracil
Homo sapiens, DSigDB

Evidence: approved drug, ChEMBL activity

Targets (3):
- HBB (hemoglobin subunit beta): Potency 12589.3 nM
- TP53 (tumor protein p53): Potency 3981.1 nM
- TYMS (thymidylate synthetase)
